Gene list: URINARY TRACT
Species: Homo sapiens
Database: Enrichr library TISSUES Experimental 2025
Set type: genes or proteins expressed in a tissue or cell type
Resource: https://tissues.jensenlab.org/Search

Genes (888):
BBOX1, RPS19, FCMR, SPDYC, DCXR, REG4, IZUMO2, AMZ1, ACKR3, HPDL, IFNA10, ANGPTL6, NIPSNAP2, BMP3, DDAH1, ATN1, TNFRSF1A, CDC73, ODAD1, FGD2, MORF4L2, OR10K1, ACADSB, FASLG, CS,
P2RX2, ECHS1, TDRD12, KRT27, ZNF488, LRRC74A, SPMIP8, LRRC4B, PNLIPRP3, TMEM37, SORCS3, DCAF4L2, MCF2L2, MS4A10, ATP5F1A, TRARG1, CLPS, CDC42EP5, GRM8, CHRDL2, LKAAEAR1, H2AP, TREML2, ALDH6A1, SLC35F1,
ASB10, VSX2, RTP5, PITPNM3, FOXA2, LPIN2, AGTR2, DISP3, MICB, CCDC15, CH25H, IDH3A, FAM114A1, CHI3L2, OTUD7A, ST6GAL2, ARSH, HIPK3, FGF17, NAPEPLD, RIIAD1, STAT6, GCM2, KNCN, SBK2,
KNDC1, SLC6A15, GFRAL, LMO7, CALHM3, SPTBN2, OR10A5, F9, FAH, MDFIC, WNT16, CACNG1, SCEL, SYS1, ZNF683, LRRC3B, HTR1D, FAM168B, SPATA12, KDM4E, AXDND1, VPS35, RPS18, PAQR5, OR10K2,
PDZK1, ANKRD34B, USP17L2, SOFU1, ZDHHC17, SLC9B1, TRIP10, ANKRD13D, UCP3, HBZ, DSG1, EFCAB10, MATK, CITED1, MAGEC1, GPR21, IFNA5, NDUFA10, IRS4, KRT28, NKX2-2, ALAS2, HBD, EDAR, CLRN1,
HRH4, MOBP, NWD2, NWD1, LRRC55, KRT74, CLPSL2, PLPP2, NPIPA9, GGN, EXD1, KRTAP21-3, SP3, KRT37, OXT, LYSET, BCL2A1, AKR7A3, IL25, CNBD2, ATXN3L, OR7C2, THSD7B, GPS2, NCR2,
TRIM49C, MAT2B, KLHL34, TMEM63C, TSACC, KIF25, URI1, KPNB1, UCN3, EDDM3A, RPL6, CRYL1, COMT, GABRE, PTH2R, OR1Q1, SCGB2B2, PCSK1, NIPSNAP1, FBXO38, WFDC5, GLRA2, SPEF1, PPP1R15B, APOL5,
DUSP2, BEST3, CNDP2, ZNF547, CACNG5, KCNG3, C4B, OGDHL, OR51M1, IFNE, TAFA3, SLC6A5, ALOXE3, MMP10, GLT1D1, EIF4A2, MARCHF10, PRDX1, PRKAA1, STARD6, ST18, MAGEB16, CDCP2, ZNF891, SAMD7,
CHIA, SLC60A1, EIF2S3B, TTYH1, TLX3, HMX2, GOLGA6L2, KRT5, M1AP, QRICH2, AMACR, ACY1, KLF17, KRTAP24-1, KIAA2012, ADAD1, SPANXN4, TPH2, EME1, GPR12, NT5DC4, KCNJ6, UBE2U, TCP11X2, FECH,
HNRNPK, H2BW1, IL36A, NFE2L1, HTR4, KRTAP8-1, KRT36, CCDC17, MS4A5, NLRP7, UBD, FGF19, MMD2, F7, KRT12, APTX, GABRA4, GDF6, PADI3, KRT75, LRRC15, RTP2, TVP23A, CDC42BPB, BHMT2,
TMEM233, USP21, SESN1, DDI1, MDH2, FAM216B, GPR149, SLC25A39, FAM209A, MYH1, BPIFB1, VRTN, OR11H4, CABP7, OR10V1, OR1S2, TMPRSS7, BHLHE23, LAMP5, DCDC2C, CD163, RAD9B, NXPH1, CORO1C, ULBP2,
ZNF217, AGMAT, ZSWIM7, AIRE, SPHKAP, ABHD14A-ACY1, GATM, LYZL4, CYB5D1, JUN, KRT2, ACSS1, IL1B, ATP6V0A1, S100Z, PHF14, NMBR, CENPI, KCNA5, KDM4D, CXCL6, EVPLL, KRT25, ODF2L, OR8S1,
HBA2, CD27, SLC3A1, TMEM176A, CANX, CRYGN, ADIG, RESP18, ALDOB, ZBED11, SLC25A3, TMEM74, FOXD3, DAZAP2, USP17L18, ZNF474, PTAR1, RAB41, KLK10, MCHR1, OAT, PCDHB13, CRACR2B, HYAL4, SYNPR,
MYO1A, SYNPO2L, NRN1L, OR8K1, NDUFC1, CCIN, ESR2, OTP, OR6K3, IFNA17, MRAP, NEU2, CFAP92, MRC1, SH2D6, IGSF1, PRR32, NNT, KRT84, ATXN1L, CETN3, OR6B1, UCHL1, LRRC53, CCR9,
XK, CABP2, HBG1, KRTAP23-1, TDRD1, FMO1, MYF6, BTNL2, RXFP3, SPIDR, OR4K15, CXCL17, AMFR, CKAP5, TPPP2, PPIB, KRT71, ZNHIT3, ANO2, CES5A, TAAR1, RMND5A, DRD4, CCDC27, UTP4,
OTOP3, MAGEB17, FAM9B, CYP27C1, TMEM63B, CXCL9, HSPA1B, NABP2, TP53AIP1, MYPN, NME2, RNASE11, PADI4, IL15RA, UQCRC1, LCE3E, GRIK1, CST7, TGM5, ATP13A5, FAM133A, HSPA5, KRT77, BTN1A1, NSG2,
KHDC3L, ZIC3, RAB3IP, AADACL4, CDC20B, TAF13, IFNA4, SPAG16, ADCY1, TMEM215, RHBDL3, HSPD1, CFAP157, TRIM61, DLX2, CEACAM18, TMEM174, PPARGC1A, GBX2, APH1A, ANKRD7, FAHD1, TMEM273, POLR3GL, CCL13,
FOXI1, HTR3B, DCST1, SERF1B, LAPTM4B, MYH2, DACH2, MYO1H, PARG, ACER1, TAS2R42, GPR19, TAS1R1, DPPA2, FTL, OR4C15, CIMIP4, ST8SIA2, AIFM1, RIMS2, DPYS, SFXN2, NONO, FGF16, HTR1A,
FANCL, ALDH5A1, KRT1, DRC8, AMH, TTC9B, KCNG1, KRT33B, COX8C, NARS1, MC4R, RFPL4A, CELSR3, BRIX1, ASTL, GLT6D1, UQCRFS1, OTOP1, PI3, ZNF804A, NPIPA2, PHEX, ECRG4, CPLX4, NPEPPS,
SPTSSB, DBX1, TSR3, VCF2, FCGR1A, CTSG, ITGA1, KPNA7, DDC, LRRC73, FITM1, FSTL4, GARIN1B, RIPPLY2, SEPTIN8, USF2, FAM163A, REM2, LRRC18, OR2D3, E2F2, MRPL46, AFG3L2, RBM5, KLF3,
HAS3, SLC13A1, BIRC7, SYT5, BEND4, ATP5PB, ERN2, IRX6, PKM, CCL18, PTGER3, USP17L10, GATA4, PXT1, ABCG4, HPD, CCDC172, NDUFS2, SLC15A5, TRIM67, KEL, EPGN, PKD2L1, GRIK3, NEUROG2,
LRIT2, RSPRY1, ZNF280B, ATP1A3, PAX9, PROKR2, S100A5, ILF2, TERB2, PCDHB12, ASB4, CACNA1B, RIPPLY3, NHLH1, CDH22, RETREG1, HTR1E, NOXO1, MMP12, TRPA1, FGL2, POU2AF1, GARIN6, TMEM9, DNAJC13,
MCIDAS, KRT26, TACR3, MDM2, WIF1, SUOX, FNDC11, CABP5, CARTPT, MAGEB5, ZIC1, JAKMIP2, ADAM29, EPB41L1, IFNA14, CCDC3, CRTC2, LDHC, RGS2, YPEL4, ACO2, NLRP13, QRFP, PLK2, SYNCRIP,
SLCO1B1, SMTNL1, PRR30, IDS, LINGO4, ADAMTS20, SORD, CDYL, CD1B, AHCY, SRRM3, SALL1, USP17L21, NUDC, CCL20, OPN1SW, PCDHA6, KANK4, NDP, OR1S1, COLEC10, PLAAT1, KRT38, SCN2B, DHH,
LHCGR, IFNA21, RALY, INPP5J, THAP12, RPL10A, GRM5, KRT3, RTN4RL1, EPHX4, SNRNP35, DCAF8L1, TNXB, TPM2, LRIT3, MYRFL, BHMT, NOBOX, TNNT3, ANGPTL5, OR51T1, OLAH, CIMAP1A, B4GALNT4, RADIL,
BFSP2, SDR9C7, FGFBP2, KLF11, SULT1A4, OR2M4, RUVBL2, OR10X1, OR2K2, CD2, CDHR4, GJB2, ICAM3, LHX2, AK4, SERF2, METTL21C, GHSR, DNAJC11, CARD14, TMC6, RNF222, FAT3, KDM1A, DYNLL2,
EIF3A, DEFB1, TMEM221, IFT22, PLA2G4D, PLEKHD1, SLC52A1, NDUFV1, MYCL, PAQR9, SKA1, EN1, SNX2, TMPRSS9, WDR88, KNG1, CDT1, C1QL2, ITIH6, ABCA12, KASH5, NQO2, IFNA13, MTMR10, GPR135,
EXOSC10, CABP4, GLRA3, NRIP3, CPSF4L, SCAF8, EFCAB3, ASB5, KCTD4, C1QTNF4, TEX22, CABS1, SP7, SLFN12L, PRR33, CCKBR, TMEM59, TGM6, USP17L15, NXPE4, RWDD3, DEFB121, MGAT5B, SSMEM1, TM7SF3,
MSTN, OR14K1, C3AR1, DSG4, CDCA2, TMEM132C, UBQLNL, ABCC12, CHRNA1, CDH18, ADGRB3, DLL3, FSIP2, PPEF1, CDC42SE1, CXCL5, KRT72, TMEM52B, OR4X2, GALM, PBLD, PMCH, PPIAL4A, PRRG3, IFNA16,
HNRNPA1L2, RTP3, GPR137C, CST9, SIX2, H1-7, MLC1, PEBP1, ACAD9, SERPINB5, LYPD2, SPINT4, RFPL4AL1, GRID2IP, OVCH1, DIXDC1, TRPM5, VIM, PARP3, CA2, RNASEK, NMNAT2, TAS2R1, IFNA7, TMEM106A,
OR56B4, KLHL31, TMEM225, SLC3A2, NEUROD4, SLC1A7, CRX, RTL4, LRP2, ADRA1D, SRRM4, EIF3CL, RND3, PRSS53, C8A, XPNPEP2, SOX2, SLC35E1, OR8D1, SPATA9, ACO1, IFNA6, TMEM167A, RPN2, NPIPA5,
PPDPFL, SIRPD, AK3, MUC6, ASIC2, FFAR4, GARIN4, DUSP13A, SPATA31D1, PPEF2, MYF5, RNF212B, ADAMTSL5, ATP1B1, TRIM58, LDLRAD2, NPIPA8, PRAME, IFNA8, CIMIP2C, KCNA10, P4HB, FBN3, GPC2, USP17L20,
GRHL3, OR6F1, EXTL1, TUFM, TLR9, CATSPERB, LCNL1, PPWD1, PRDM12, ZNF530, ARHGAP40, SFXN1, LGI1, LHB, TAAR5, CSDC2, GSR, TNFAIP6, NPVF, FAM53A, MFNG, CYP1A1, KLHDC8A, SOX8, CAPN9,
ZNF296, SCN4A, TTLL8, HMG20B, OR10Q1, PGK2, EEF2, APOA5, TMPRSS11B, UMAD1, PRR13, GNB1L, VGLL1, ADGRG4, PITX2, PIM3, SLC39A5, SLC35F4, HSP90AB1, CYP46A1, FRMPD2, LRRC3, FFAR3, SLC38A2, OAZ1,
OR6N2, PRR7, NLRP12, GPR50, LHX5, RLN3, UBR4, TRAP1, ZNF84, PCYT2, RYR3, ZNF280A, PAQR7, GPR139, ZNF80, NPM1, HSPA1A, ZNF226, IFNA2, RC3H2, HOXD8, GPR152, RPL7L1, SAXO5, OTOR,
CCDC42, KCNJ15, MRGPRD, NR2C1, POU3F3, GPR173, ENO1, PRR29, CHST8, FOS, FBN2, WFDC8, KRT6C
